# negative regulation of oxidative phosphorylation

Organism: Homo sapiens
Source: Gene Ontology annotations
Aspect: biological process
Evidence codes: IEA electronic annotation; IMP mutant phenotype; ISS sequence or structural similarity

Any process that decreases the frequency, rate or extent of the chemical reactions and pathways resulting in the phosphorylation of ADP to ATP that accompanies the oxidation of a metabolite through the operation of the respiratory chain. Oxidation of compounds establishes a proton gradient across the membrane, providing the energy for ATP synthesis.

Genes annotated directly (7):
- ACTN3 (actinin alpha 3): involved in, ISS (occurs in muscle organ); IEA
- ETFRF1 (electron transfer flavoprotein regulatory factor 1): involved in, IMP PMID:27499296; IEA
- MLDHR (mitochondrial lactate dehydrogenase regulator): involved in, IMP PMID:33406399
- MLXIPL (MLX interacting protein like): involved in, IMP PMID:19995986
- PPIF (peptidylprolyl isomerase F): involved in, ISS; IEA
- RHOA (ras homolog family member A): involved in, IEA
- TNF (tumor necrosis factor): involved in, IEA

Further genes annotated to more specific terms (3):
SNCA, MIR210, COXFA4L2

Identifier: GO:0090324
Parent terms: is a regulation of oxidative phosphorylation; is a negative regulation of cellular respiration
Regulates: negatively regulates oxidative phosphorylation
Child terms with annotated genes: negative regulation of mitochondrial ATP synthesis coupled electron transport (3)
